PMC9703763-41232 2022 237 MOESM5 ESM.xlsx-COL Up Padj 0 05-Gene Sym
Homo sapiens, Enrichr library Rummagene signatures

Study: PMC9703763
Set type: gene sets mined from supplementary tables of open-access papers
Resource: https://rummagene.com/

Labelled up (774):
CDKN2A CALD1 CREM C2CD4B GNAI1 GASK1B PIK3CD TBCEL CDR2L RAET1E PCDHGC3 CCN1 ELMO2 FN1 LYN ANXA6 SLC38A7 PRRG1 DUSP4 PKIA GPRC5A IL23A CDKN2B TSNAXIP1 PPP3CA
PDLIM7 PID1 WNT10A SPINK1 DKK1 STEAP3 TIAM2 CEACAM7 NXN GALNT4 IYD TRAFD1 CAP2 RND1 UGT2B10 SERPINA5 ARHGAP29 CDK5 RTL8A RDX ADGRA3 RBM24 DCBLD2 SAA2 DENND5B
UBR1 NLRC5 GPR87 GALNT10 ENTPD7 FAM13B FAM86B1 UGT2B7 DSG3 UGT2B15 TNFRSF4 IL1A NDP RIPK4 DSC2 HMGCS1 CSRNP2 FBXL2 XXYLT1 PRKACB TTPAL ANO1 FAM86B2 RIGI HGSNAT
DST AGPAT4 ARVCF ANKRD29 KLHL18 IGFBP3 MYO1B KRT80 TM2D2 TGFA ATR MMD MFGE8 SELENOM POMK CROT SLC35F3 STAT5A FRMD8P1 ADGRG1 FGD6 CAVIN3 TUBB6 FAM167A LIX1L
AGPS EXTL3 FSD1L AFAP1 NXPE3 GJB6 HDAC9 QPRT GALNT6 GPR155 CEP170 PCDH7 LAMB1 GSDME SEMG2 BANK1 CXCL14 FER1L6 TNFRSF10D PSG8 RIPOR1 USP31 EDN1 UNC13D PDE5A
MSMO1 ITGB1 LZTS3 EPHB6 NFASC FLRT3 COL16A1 ADGRF1 HSPA4L EIF5A2 CYP2C18 TNFAIP3 SDC4 PSTPIP2 MMP10 WASHC2A TPM1 PVR OAS3 IFFO2 CLSTN3 SC5D TEX261 PANX1 CXCL5
ACLY MTUS1 CCND1 PCSK9 FSTL1 SNPH GPC1 WNT7A PDGFB DISP1 MYH9 SLC39A8 CEACAM6 PTAFR PLAU ABCC5 SLC38A9 FASN CCDC9B CYFIP2 RPP40 PLCL2 TGFBR2 SCEL CFTR
ATP10D HPS5 VGLL3 ABCF2-H2BK1 LAMA3 EXOC2 SERPINB2 NDRG4 GLS HSPG2 SLC9A7 DKK3 FECH FAS P3H2 PLLP MYO16 TAGLN MMP24 EOGT ELOVL5 FBP1 FAM171B NOL6 LAMC1
TNFRSF10A SLC4A2 DAG1 PXDC1 ACTBL2 BIRC3 PIGN TNFRSF11B MYD88 CCL7 SLC6A14 INA MFAP3L RAET1G HOMER3 POLR2M PJA1 HYAL3 CRTAC1 TTL PKD2 WASHC5 NCDN AGMO NBEAL2
SLC12A2 GNB5 SLC39A13 C4BPA GPR137B LAMA4 TGFB1I1 TDRKH FBXO2 MAP4K4 IRGQ SKIL ATP2B4 RTL8B TLR6 IL18 EPHA4 WDR91 SORBS2 ITGA2 TNFSF15 NETO2 SORT1 TNFAIP2 IGFL2
KITLG ADAMTSL4 SLC8B1 TMX3 MAN2B2 GFM1 KIZ CLASP1 ANXA10 MICALL1 PCDHGA6 UGT2B17 ARHGEF28 TMEM154 FRMD6 MMP7 PIK3R3 GLIPR1 DPY19L1 ZMPSTE24 RIPK2 NCOA7 TTYH3 CR2 ELOVL4
EFR3A PLK2 PSG4 FLNC DYRK1B RASAL2 FRAS1 CNN3 WDR7 IL6ST FDFT1 SH2D1B DNAJB5 SLC2A6 TRIM16L MFSD12 OCIAD2 MSANTD3 PGM2L1 SVIL EDA2R FOXL1 CLDN6 APOE ACP2
SLC49A4 ALS2 SLAIN1 PNPLA3 ACVR1 SLC7A6 OAS1 RCAN2 PBXIP1 BAMBI NPTX2 KCNE3 SNCA TACSTD2 TNFRSF10B IRAK3 GPM6B NCEH1 LTBP1 ABHD2 CPLANE1 ATP6V0A2 CD59 MFAP3 LRRC8C
SYNM DBN1 MTOR CDC50A CDK6 PACC1 INPP4A STK38L TSPAN17 A4GALT OSBPL3 C2CD4A RASGRF2 NEDD9 TNFAIP1 VCL ACSL4 HEATR1 KRT6C SLC9B2 BHLHE40 MYO5A HSD3B7 CX3CL1 ACAT2
NPC1 PCDHGB5 ADGRG6 TNC ALDH1A3 KRT6B SLC38A12 RELL2 PADI1 CD24 RASSF4 SERPINB7 TMEM86A LAMC2 RAB32 SPINK4 TRIM29 CTNNB1 MYOF TLR4 UGT2B4 ANKRD52 RNF144B SNX19 RHOBTB2
MTCL1 NOMO2 FOXE1 ACTN1 PMEPA1 TNFRSF21 SH3PXD2B EEF2KMT ANXA1 SERPINB5 MAMDC2 ALDOB RBM11 WNT4 CHST2 KLF7 GABARAPL3 HAPLN3 KIF3C MDM2 GLMP MAB21L4 EDIL3 HS3ST2 CCN2
MXRA8 OSMR NTN4 RCBTB2 CMTM3 ECEL1 SLC5A6 DHCR7 TECPR2 RAET1L CELF2 NMUR2 TFPI MAPK8IP1 ZBTB38 AFAP1L2 JAG1 PLA2G7 PSG1 ACY3 HSPB8 DOCK5 DAB2 FSTL3 ATP11A
BMAL2 SAA1 BICC1 ANXA8L1 ABCC10 CTTNBP2 SLC4A7 ZYX SUSD1 TEAD2 TMEM64 SULT1B1 NF2 IQCJ-SCHIP1 PIGG SIN3B PAQR3 FYN SERPINB9 ELK3 GSTM4 OLFML3 UBASH3B ITGAV LMCD1
SYNRG NFKB1 NUAK1 ZNF532 MOSPD2 NPPB UGGT1 RHBDF2 CACHD1 POC1B-GALNT4 AXIN2 SQLE NCKAP5L CLASP2 ENTPD3 LUM CUZD1 MEGF9 NKIRAS1 PLEKHG1 VPS8 PHLDB2 CD55 CARD10 TRAM1
TUBA1A MCC AMIGO2 FAM222A FAM3C ACKR4 PPP2R1B PSG7 STEAP1B SOCS2 SOX4 PEA15 SETD7 HSPH1 GPR176 PLA2R1 CFLAR ADAM9 ABCF2 B3GLCT SEMG1 H1-6 ZBTB20 AHR TMEM132A
TBC1D9 INPP4B CCND2 ZNF641 MACC1 MTMR2 HEATR5A BLTP3B TSPAN2 RAI2 PLS3 MED21 IFIT3 RRM2B MLKL FAM110B LSS CEACAM1 LIF AP1S3 KRT7 MB21D2 ICAM2 GAS7 CCL2
MYO5C SLC39A6 NATD1 RGL1 CLCN4 NCOA3 CLDN1 BCAP29 LIG4 IDE OSBPL10 CXCL6 L3MBTL3 BPGM KRT6A SLC38A4 DCDC2 DYNLT3 NEXN COL4A1 ATP6V1A MECOM TNFRSF9 AKAP12 STK10
VPS18 SCD VNN1 ZMIZ2 MAP7D1 TNFRSF10C ZDHHC21 ACSL1 CEACAM5 ANKRD1 COL6A1 BICD1 CDIN1 SLC22A2 CXCL3 LRP12 RPS6KC1 F3 GLI2 ZNF365 UBTD1 IGFL4 CCDC69 PODXL RNFT1
TSPAN14 ANK1 ADAMTS9 TMEM217B MDFI SCRN1 RBMS1 H2BC11 LIPG PHTF1 LBH IGF2R SLC35F6 ATP13A1 NFKB2 PDE4D TP53INP1 CDYL2 SEMA7A MAP1B PSG6 NCOA5 EDN2 ACTR1A ANXA8
DHCR24 BMP1 CADM4 KIF26B HHAT CARD11 TMTC3 PTGS2 EPHB1 NOMO1 PIP4K2A ANKRD33B RBP1 SMPDL3B MSN SERPINE1 PIEZO1 VAMP7 USB1 WASHC2C DOCK4 PLBD2 EPHA2 L1CAM IL17C
UGT2B11 ERICH5 TRIM16 PLXNA1 PPM1H GULP1 XPR1 TMCC1 VGLL1 STEAP1 RTL8C NOMO3 DNAJC10 LPXN DRAM1 PCDHGB1 ABTB2 SLC35G2 MSX2 HSPA8 PACS1 LCA5 KLHL2 PSG3 STXBP4
TM7SF2 AVEN TNFAIP8 ATP2C1 NHS DSC3 FADS2 KLHL5 TYMP ARSB RIC8B TGFB2 TEX48 ECM1 SPX ALDH4A1 SELENOI LAYN LIPA UGT2B28 HMGCR ITGBL1 DSE FILIP1L CTHRC1
RUNX1 SLC12A4 PCDHB14 KIAA1549 PSG9 CXCL2 RHCG KRT17 NPY1R SCYL2 ITGB8 MYZAP HGD HERC6 TMEM217 CAVIN1 S100A4 ASB9 P3H1 CXCL1 MSANTD4 FGF2 CLCN5 S100A3 RELB
CHORDC1 FAABTP RHOBTB3 RBBP9 NPTX1 MVD FERMT2 IGFL3 PDE4B MAP7D2 PLEKHO1 SAMD4A MMP1 SERPINB8 RDH11 VIM SPTBN1 HSPB1 DOCK9 ZMAT3 CTSE IRAK2 WFS1 GSAP WWC2
RFX5 SEMA5A ZDHHC2 ABTB3 WDCP ANXA3 CEMIP SLC22A3 ITGB6 GM2A TNIP1 PLCXD2 ETNK2 CPEB4 GCOM1 MYL9 GJB4 IFNGR1 CHIC1 ABAT SPOCK2 AMMECR1 ACTA2 TANGO6 THBS1
DAPK1 ASCC3 GABARAPL1 ETS1 FRMD8 IL1B USP9Y SLC7A7 QKI PLA2G4C CHST15 ABLIM3 SEMA3C DCUN1D3 CYB5R1 PARP14 POFUT1 ZFAND4 IKBKE MIMS2 PON2 SEMA3A SLC4A8 ALDH1A1
